superoxide dismutase activity
Dictyostelium discoideum, Gene Ontology annotations

Catalysis of the reaction: 2 superoxide + 2 H+ = O2 + H2O2.

Identifier: GO:0004784
Synonyms: superoxide:superoxide oxidoreductase activity
Parent terms: is a antioxidant activity; is a oxidoreductase activity, acting on superoxide radicals as acceptor
Aspect: molecular function
Evidence codes: IBA biological aspect of ancestor; IDA direct assay; IEA electronic annotation; IMP mutant phenotype; ISS sequence or structural similarity

Genes annotated directly (8):
- DDB_G0277349 (hypothetical protein): enables, IEA
- sodA (superoxide dismutase): enables, IMP PMID:12840076; IEA; IBA
- sod2 (superoxide dismutase): enables, IEA; ISS; IBA
- sodC (superoxide dismutase): enables, IDA PMID:18768936; IEA; IBA
- sodD (superoxide dismutase): enables, IEA; IBA
- sodF (superoxide dismutase): enables, IEA; IBA
- sodB (superoxide dismutase): enables, IEA; IBA
- sodE (superoxide dismutase): enables, IEA; ISS; IBA
